nitrate transmembrane transporter activity (GO:0015112)
Homo sapiens, miEAA, GO Annotations indirect mature

microRNAs (75):
- hsa-miR-6720-5p
- hsa-miR-6785-5p
- hsa-miR-555
- hsa-miR-6893-5p
- hsa-let-7a-5p
- hsa-miR-149-3p
- hsa-miR-4780
- hsa-miR-7106-5p
- hsa-miR-3689c
- hsa-miR-7160-5p
- hsa-miR-887-5p
- hsa-let-7i-5p
- hsa-miR-6861-5p
- hsa-miR-4537
- hsa-miR-1273h-5p
- hsa-miR-3927-3p
- hsa-miR-6742-3p
- hsa-miR-6849-3p
- hsa-miR-7703
- hsa-miR-4722-5p
- hsa-miR-1827
- hsa-miR-4458
- hsa-miR-661
- hsa-miR-98-5p
- hsa-miR-766-3p
- hsa-miR-4768-3p
- hsa-miR-5694
- hsa-miR-3929
- hsa-miR-6512-3p
- hsa-miR-6866-3p
- hsa-miR-188-5p
- hsa-miR-6883-5p
- hsa-miR-5690
- hsa-miR-4478
- hsa-miR-4728-5p
- hsa-miR-3689b-3p
- hsa-miR-4649-3p
- hsa-miR-665
- hsa-let-7e-5p
- hsa-miR-6808-5p
- hsa-let-7g-5p
- hsa-miR-377-5p
- hsa-miR-30b-3p
- hsa-miR-6831-5p
- hsa-miR-4500
- hsa-miR-4451
- hsa-miR-30c-1-3p
- hsa-let-7c-5p
- hsa-miR-4793-3p
- hsa-miR-6799-5p
- hsa-miR-6780a-5p
- hsa-miR-194-5p
- hsa-miR-7977
- hsa-miR-3178
- hsa-miR-6840-3p
- hsa-miR-623
- hsa-miR-6499-3p
- hsa-miR-6884-5p
- hsa-miR-6779-5p
- hsa-let-7b-5p
- hsa-miR-4252
- hsa-miR-30c-2-3p
- hsa-miR-508-5p
- hsa-miR-6516-5p
- hsa-miR-6086
- hsa-miR-485-5p
- hsa-miR-3689a-3p
- hsa-miR-890
- hsa-let-7f-5p
- hsa-miR-4479
- hsa-let-7d-5p
- hsa-miR-6780b-3p
- hsa-miR-455-3p
- hsa-miR-6788-5p
- hsa-miR-940
